lactate metabolic process
Pseudomonas aeruginosa PAO1, Gene Ontology annotations

The chemical reactions and pathways involving lactate, the anion of lactic acid.

Identifier: GO:0006089
Synonyms: 2-hydroxypropanoate metabolic process; 2-hydroxypropanoate metabolism; alpha-hydroxypropionate metabolic process; alpha-hydroxypropionate metabolism; lactate metabolism
Parent terms: is a monocarboxylic acid metabolic process
Child terms with annotated genes: lactate catabolic process (1)
Aspect: biological process
Evidence codes: IEA electronic annotation

Genes annotated directly (1):
- lldD (L-lactate dehydrogenase): involved in, IEA

Further genes annotated to more specific terms (1):
PA4772
